# MST1

Organism: Homo sapiens
Source: Harmonizome dataset Kinase Library Serine Threonine Kinome Atlas
Set type: kinase
Association: substrate-kinase associations from high-thorughput phosphoproteomics data
Measurement: protein phosphorylation by PSPA

macrophage stimulating 1. The protein encoded by this gene contains four kringle domains and a serine protease domain, similar to that found in hepatic growth factor. Despite the presence of the serine protease domain, the encoded protein may not have any proteolytic activity. The receptor for this protein is RON tyrosine kinase, which upon activation stimulates ciliary motility of ciliated epithelial lung cells. This protein is secreted and cleaved to form an alpha chain and a beta chain bridged by disulfide bonds. [provided by RefSeq, Jan 2010] (NCBI Entrez Gene Database, 4485)

Genes (100):
SLC44A2, PKP3, PKP1, FMNL2, ARAP3, KHDRBS1, SRSF2, EIF2AK4, AHNAK, MICAL1, PPP2R5D, C11orf52, TNKS, UTP15, WWC3, PYM1, STK3, STK4, EPS8, ALYREF, CCDC85C, MSN, HECTD1, LRCH2, PPP2R5C,
RDX, FRMD4B, AATF, TNIK, BLM, VDAC2, VDAC1, DIP2A, DIP2B, DIP2C, CAPN1, TTC7A, DDX17, ARHGAP18, PAK2, SYK, PLEKHA5, PLEKHA7, MOB3A, CCDC124, STK26, ORC2, SOCS6, CASKIN2, PI4KA,
FCER1G, RICTOR, DENND1A, COL17A1, SHOC2, DOCK10, BAIAP2L1, RPL4, RPL7, DKC1, RACK1, MOB1B, MOB1A, CHCHD3, EVI2A, SYT6, GSDME, GABBR1, ADCY2, RASA1, EZR, SLK, CYTH2, SCN1A, STK10,
NOP2, MAP4K3, MAP4K2, CTTN, PFKFB2, MAP3K7, TLN2, CENPQ, FTSJ1, STK38, RAPH1, LPP, RIGI, MAP3K21, PNP, BAIAP2, RASGEF1A, NAV2, JUN, JUP, TRPM7, LIMK2, TTF1, GCN1, RASSF8
